Organism: Drosophila melanogaster
Source: FlyBase gene groups

Calcium release-activated calcium channel (CRAC) (2):
- Orai (orai)
- Stim (Stromal interaction molecule)

Intracellular calcium-release channel subunits (ICCRC) (2):
Itpr RyR

Calcium load-activated calcium channel subunits (CLAC) (1):
- CG10470 (uncharacterized protein)

Unclassified calcium channel-forming subunits (CAC-U) (1):
fwe

Transmembrane bax inhibitor motif containing protein family (TMBIM) (7):
Lfg Nmda1 CG2076 CG30379 Mics1 Recs1 BI-1

Voltage-gated calcium channel subunits (CACN-SU) (8):
- stol (stolid)
- Ca-alpha1D (Ca[2+]-channel protein alpha[[1]] subunit D)
- Ca-beta (Ca2+-channel-protein-beta-subunit)
- Ca-alpha1T (Ca[2+]-channel protein alpha[[1]] subunit T)
- Ca-Ma2d (Ca[2+] channel Muscle-specific alpha2/delta subunit)
- CG16868 (uncharacterized protein)
- stj (straightjacket)
- cac (cacophony)

Non-nmda ionotropic glutamate receptors - glurii neuromuscular junction-subtype (GLURII) (5):
GluRIIC, GluRIIE, GluRIID, GluRIIB, GluRIIA

Mitochondrial calcium uniporter complexes (MCU-CPXS) (5):
- MICU1 (Mitochondrial calcium uptake 1)
- EMRE (Essential MCU regulator)
- MCU (Mitochondrial calcium uniporter)
- MICU3 (Mitochondrial calcium uptake 3)
- CG4704 (uncharacterized protein)

Gene group: Calcium channel subunits (CAC)
Identifier: FBgg0000593
Parent terms: subgroup of Ion channels by conductance (ICC)
Child terms with annotated genes: Calcium release-activated calcium channel (CRAC) (2); Intracellular calcium-release channel subunits (ICCRC) (2); Calcium load-activated calcium channel subunits (CLAC) (1); Unclassified calcium channel-forming subunits (CAC-U) (1); Transmembrane bax inhibitor motif containing protein family (TMBIM) (7); Voltage-gated calcium channel subunits (CACN-SU) (8); Non-nmda ionotropic glutamate receptors - glurii neuromuscular junction-subtype (GLURII) (5); Mitochondrial calcium uniporter complexes (MCU-CPXS) (5)
